microRNA set: CGGAUCC
Species: Rattus norvegicus
Database: miEAA, miRBase Seed family mature

microRNAs (1):
- rno-miR-127-3p
